# ceramide 1-phosphate transfer activity (GO:1902388)

Organism: Rattus norvegicus
Source: miEAA, GO Annotations indirect mature

microRNAs (1):
- rno-miR-30a-5p
